GO term: protein-tyrosine sulfotransferase activity
Species: Gallus gallus
Database: Gene Ontology annotations
Description: Catalysis of the reaction: 3'-phosphoadenosine 5'-phosphosulfate + protein tyrosine = adenosine 3',5'-bisphosphate + protein tyrosine-O-sulfate.
Identifier: GO:0008476
Synonyms: protein-tyrosine sulphotransferase activity
Parent terms: is a sulfotransferase activity; is a catalytic activity, acting on a protein
Aspect: molecular function
Evidence codes: IBA biological aspect of ancestor; IEA electronic annotation; ISS sequence or structural similarity

Genes annotated directly (2):
- TPST1 (tyrosylprotein sulfotransferase 1): enables, IEA; IBA
- TPST2 (tyrosylprotein sulfotransferase 2): enables, IEA; IBA; ISS
